Organism: Homo sapiens
Source: ChEA3 tissue library, upper GI
Content: genes co-expressed with the factor in samples of this tissue

Co-expressed genes (300):
RNASE1, FOLR2, RP11-548K12.2, CD300LB, RP11-101O6.2, SIGLEC7, ADGRG5, TNF, FPR1, GPR183, CTC-563A5.4, SCB-64M4.1, VSIG4, WDFY4, PLD4, LYVE1, MRPS36P1, CCR5, RNASE6, LAIR1, CSF1R, RP11-157G21.2, LTC4S, HHEX, MS4A4A,
TYROBP, MS4A7, DOK2, IL4I1, RP11-368M16.6, CD86, RPL13P2, HSPA8P14, IL10RA, HPGDS, CCR1, RNF144B, RP3-522P13.1, FCER1G, C1QB, GPR171, AIF1, VMO1, C1QC, CTD-2290C23.2, CXCR4, DPEP2, P2RY14, HLA-DPB2, BMS1P13,
RCSD1, HLA-DMA, SCN4B, KLHDC7B, C1QA, MS4A6A, SRGN, RGS1, F13A1, FYB1, WAS, RP11-297L17.6, FMNL1, NAT1, SLC46A3, BMF, THEMIS2, CD33, HCST, EVI2B, TLR1, CD36, AC008759.1, KIF17, POU2F2,
RP11-204K16.1, RP11-299J3.6, OVGP1, CST3, MAF, STX11, IL15RA, PLEK, ASCL2, EAF2, ITGB2, BHLHE41, TNFRSF1B, GMFG, ARHGAP25, SPNS3, NCF1B, CYRIA, TBXAS1, ATP8B4, GSAP, PRDM9, CYTH4, FCGR1A, GPR34,
ADAP2, ATF5, CXCL16, C3AR1, CCDC152, NCF4, GK, MED26, LY96, FTL, RP11-229M1.2, RP11-668G10.2, PARVG, HLA-DMB, HLA-DRB1, CDH23, HCK, PTAFR, DENND1A, ADAM3A, FCGRT, MNDA, EVI2A, LMO2, DPH6,
EPB41L3, OR7A5, BMS1P11, PTMAP4, CD74, HAAO, ARRB2, PSTPIP1, TNFSF12, FTH1, RP11-9J18.1, RP11-429P3.2, AMPD3, ANXA2R, KLF2, AL049794.1, WIPF1, RGS18, RABGGTA, LUZP1, MRC1, CREG1, HSPA2, RETN, HLA-DRA,
MCUR1, WFDC3, AOAH, CMTM3, OTULINL, GCC1, RP11-120B7.1, IFI30, UVRAG, STAB1, CLIC2, CLPX, PLTP, SLA, TLR7, MKRN2OS, IRF8, LPAR6, CREM, GIMAP1, SESN1, NCF2, SNX20, ARHGAP9, RAP2B,
LRRC70, PMS2P3, BMS1P9, LGMN, ABCD2, CCL4L2, TCL1A, EPSTI1, RPL7P12, RP11-359H3.1, MAFB, CORO1A, MYO1F, LPAR5, DENND3, ZNF683, GPR82, KPTN, BID, RP11-632K20.2, NUP214, CD4, ARHGDIB, UHRF2, AC008074.1,
TNFSF13, TNFRSF11A, DAB2, PTPN6, LAPTM5, NPL, ZNF124, CLCN5, CASS4, HLA-DRB4, HCRTR2, KLF3, RGS10, DPH3, ZNF394, SAT1, PTPRE, DDIT4, FAM135B, PPP1R3D, WIPI1, CALHM6, CYP21A1P, PEX13, BAG3,
GNS, RELB, MEF2C, ZNF790, PCDHA7, PRUNE1, PTPRC, RP2, PREX1, SLC35F3, RPL35P2, HERPUD1, RPL36P16, CYBB, SLCO2B1, CHMP1B, CDC42SE2, HLA-DPA1, RP11-1223D19.1, INPP5D, ADPGK, HLA-DRB3, CD68, MAPKAPK3, RPSAP8,
ST3GAL1, SCAMP4, RGS2, CASP1, STOML1, SLC7A7, RPSAP15, CHM, TPT1, GRB2, OXGR1, PNP, WHAMM, FES, FTLP3, RP11-804M7.1, SLC40A1, HESX1, CTD-2651B20.4, LILRB1, CLDN19, IGFLR1, LRRC25, RP1-278E11.3, RP1-89D4.1,
SKIC8, IGSF6, RPL24P8, RP11-2I17.1, RP11-64D22.1, EMB, AFF3, OTUD6B, RP11-477G18.1, IDH1, CEBPB, FAM162A, HACD4, TMEM106A, ADM, PPP4R3A, FAM78A, CDKN1B, AC087650.1, TLR5, RP11-144L1.8, BAZ1A, LILRB2, SPG21, HCLS1

Transcription factor: TFEC (transcription factor EC)
